Gene list: regulation of branching involved in prostate gland morphogenesis
Species: Homo sapiens
Database: Harmonizome dataset GO Biological Process Annotations
Description: Any process that modulates the rate, frequency, or extent of prostate gland branching, the process in which the branching structure of the prostate gland is generated and organized. A branch is a division or offshoot from a main stem. (Gene Ontology, GO_0060687)
Link: http://amigo.geneontology.org/amigo/term/GO:0060687
Set type: biological process
Association: gene-biological process associations from curated gene annotations
Measurement: association by literature curation

Genes (7):
BMP4, BMP7, ESR1, FGFR2, HOXD13, RXRA, SFRP1
